Fasudil hydrochloride
Homo sapiens, DSigDB

Evidence: PubChem bioassay activity

Targets (11):
- ROCK2 (Rho associated coiled-coil containing protein kinase 2)
- ATAD5 (ATPase family AAA domain containing 5): Potency 10.3225 uM
- MDM2 (MDM2 proto-oncogene)
- MDM4 (MDM4 regulator of p53)
- HTT (huntingtin): Potency 12.5893 uM
- ESR1 (estrogen receptor 1): Potency 6.6824 uM; ER Potency (uM) 8.41267 uM
- CFTR (CF transmembrane conductance regulator)
- CYP19A1 (cytochrome P450 family 19 subfamily A member 1): Potency 13.3332 uM
- PRKD1 (protein kinase D1)
- PRKACA (protein kinase cAMP-activated catalytic subunit alpha)
- STK33 (serine/threonine kinase 33): EC50_uM 9.583 uM
